MEGDEL syndrome
Homo sapiens, Orphanet rare diseases and associated genes

MEGDEL syndrome is a rare, genetic, neurometabolic disorder characterized by neonatal hypoglycemia, features of sepsis that are not linked to infection, development of feeding problems, failure to thrive, transient liver dysfunction, and truncal hypotonia followed by dystonia and spasticity which results in psychomotor development arrest and/or regression. Progressive sensorineural deafness, intellectual disability and absent speech are also associated. Laboratory tests demonstrate 3-methylglutaconic aciduria and temporary elevated serum lactate and transaminases.

Identifier: ORPHA:352328
Parent terms: is a Rare syndromic genetic deafness; is a 3-methylglutaconic aciduria; is a Mitochondrial disorder due to a defect in assembly or maturation of the respiratory chain complexes; is a Disorder of phospholipids, sphingolipids and fatty acids biosynthesis with central nervous system predominant involvement; is a Neurometabolic disease

Associated genes (1):
- SERAC1 (serine active site containing 1): disease-causing germline mutation(s), PMID:22683713
